# heterotypic cell-cell adhesion

Organism: Homo sapiens
Source: Harmonizome dataset GO Biological Process Annotations 2023
Set type: biological process
Association: gene-biological process associations from curated gene annotations
Measurement: association by literature curation

The attachment of a cell to a cell of a different type via adhesion molecules. (Gene Ontology, GO_0034113)

Genes (30):
- CD1D (CD1d molecule)
- CD2 (CD2 molecule)
- CD200 (CD200 molecule)
- CD200R1 (CD200 receptor 1)
- CD58 (CD58 molecule)
- CTNNA3 (catenin alpha 3)
- CXADR (CXADR cell adhesion molecule)
- DSC2 (desmocollin 2)
- DSG2 (desmoglein 2)
- DSP (desmoplakin)
- ITGA4 (integrin subunit alpha 4)
- ITGA5 (integrin subunit alpha 5)
- ITGA7 (integrin subunit alpha 7)
- ITGAD (integrin subunit alpha D)
- ITGAV (integrin subunit alpha V)
- ITGAX (integrin subunit alpha X)
- ITGB1 (integrin subunit beta 1)
- ITGB2 (integrin subunit beta 2)
- ITGB3 (integrin subunit beta 3)
- ITGB7 (integrin subunit beta 7)
- IZUMO1 (izumo sperm-oocyte fusion 1)
- JAM3 (junctional adhesion molecule 3)
- JUP (junction plakoglobin)
- LILRB2 (leukocyte immunoglobulin like receptor B2)
- MADCAM1 (mucosal vascular addressin cell adhesion molecule 1)
- NINJ1 (ninjurin 1)
- PARVA (parvin alpha)
- PKP2 (plakophilin 2)
- RNASE10 (ribonuclease A family member 10 (inactive))
- VCAM1 (vascular cell adhesion molecule 1)

Link: http://amigo.geneontology.org/amigo/term/GO_0034113
